CoA-ligase activity
Arabidopsis thaliana, Gene Ontology annotations

Catalysis of the reaction: substrate + ATP + CoASH = AMP + diphosphate + substrate-CoA.

Identifier: GO:0016405
Parent terms: is a acid-thiol ligase activity
Child terms with annotated genes: acetyl-CoA synthetase activity (3); succinate-CoA ligase activity (3); o-succinylbenzoate-CoA ligase activity (1); 4-coumarate-CoA ligase activity (9); benzoate-CoA ligase activity (1); 4-hydroxybenzoate-CoA ligase activity (1); oxalate-CoA ligase activity (1); trans-feruloyl-CoA synthase activity (4); malonyl-CoA synthetase activity (1); (E)-caffeate-CoA ligase activity (5); trans-cinnamate-CoA ligase activity (1); fatty acid-CoA ligase activity (23)
Aspect: molecular function
Evidence codes: IBA biological aspect of ancestor; IDA direct assay; IMP mutant phenotype

Genes annotated directly (4):
- 4CL8 (AMP-dependent synthetase and ligase family protein): enables, IMP PMID:31688904; IBA
- AT4G19010 (AMP-dependent synthetase and ligase family protein): enables, IDA PMID:24838974; IBA
- AT1G20500 (AMP-dependent synthetase and ligase family protein): enables, IDA PMID:18267944; IBA
- OPCL1 (OPC-8:0 CoA ligase1): enables, IDA PMID:18267944; IBA

Genes annotated directly: enables, IBA (17):
AAE1, AT2G17650, AAE11, AT1G21540, AT5G16340, AAE5, AT1G20480, AT1G68270, BZO1, AAE12, AT1G75960, AAE2, AT4G05160, AT1G20490, AT1G21530, AT5G63380, AT1G76290

Further genes annotated to more specific terms (24):
LACS1 AAE13 BAT1 LACS4 AAE7 WSD1 LACS3 AT4G11030 LACS7 4CL1 LACS6 AT5G23250 4CL5 ACS LACS2 AAE14 LACS8 AT2G20420 4CL3 AT5G08300 LACS9 ACOS5 AAE3 4CL2
